Organism: Drosophila melanogaster
Source: Gene Ontology annotations
Aspect: biological process
Evidence codes: IBA biological aspect of ancestor; IEA electronic annotation; IGI genetic interaction; IMP mutant phenotype; IPI physical interaction; ISS sequence or structural similarity; NAS non-traceable author statement; TAS traceable author statement

Genes annotated directly (52):
- alphaSnap (alpha Soluble NSF attachment protein): involved in, NAS PMID:10798391
- Arf1 (ADP ribosylation factor 1): involved in, TAS PMID:10798391
- Arf6 (ADP ribosylation factor 6): involved in, NAS PMID:10798391
- Arl1 (ADP ribosylation factor-like 1): involved in, TAS PMID:10798391
- Arl2 (ADP ribosylation factor-like 2): involved in, TAS PMID:10798391
- Arl8 (ADP ribosylation factor-like 8): involved in, IMP PMID:30174114
- brp (bruchpilot): involved in, IMP PMID:16614170
- cac (cacophony): involved in, IMP PMID:10864946
- Cadps: involved in, NAS PMID:10798391
- CanB (Calcineurin B): involved in, NAS PMID:10798391
- CanB2 (Calcineurin B2): involved in, NAS PMID:10798391
- CASK (CASK): involved in, NAS PMID:10798391
- comt (comatose): involved in, NAS PMID:10798391
- Exo70 (Exocyst 70): involved in, NAS PMID:10798391
- Exo84 (Exocyst 84): involved in, NAS PMID:10798391
- Frq1 (Frequenin 1): involved in, IMP PMID:8101711
- Frq2 (Frequenin 2): involved in, NAS PMID:10798391
- gammaSnap1 (gamma Soluble NSF attachment protein 1): involved in, NAS PMID:10798391
- gammaSnap2 (gamma Soluble NSF attachment protein 2): involved in, NAS PMID:10798391
- Gdi (GDP dissociation inhibitor): involved in, NAS PMID:10798391
- HDAC6 (Histone deacetylase 6): involved in, IMP PMID:24981865
- Hsc70-4 (Heat shock protein 70 cognate 4): involved in, IGI with Csp PMID:11395008; IMP PMID:11395008; IPI with Csp PMID:11395008
- Letm1 (Leucine zipper and EF-hand containing transmembrane protein 1): involved in, IMP PMID:20026556
- nej (nejire): involved in, IMP PMID:10774723
- Nsf2 (N-ethylmaleimide-sensitive factor 2): involved in, NAS PMID:10798391
- nSyb (neuronal Synaptobrevin): involved in, NAS PMID:10798391
- Rab3 (Rab3): involved in, NAS PMID:10798391
- Rab3-GAP (Rab3 GTPase activating protein): involved in, NAS PMID:10798391
- Rab3-GEF (Rab3 GDP-GTP exchange factor): involved in, NAS PMID:10798391
- Rep (Rab escort protein): involved in, NAS PMID:10798391
- ric8a (ric8a): involved in, IMP PMID:25074811
- Rop (Ras opposite): involved in, TAS PMID:10656772; NAS PMID:10798391; IMP PMID:7917291
- Sec10 (Secretory 10): involved in, NAS PMID:10798391
- Sec5 (Secretory 5): involved in, NAS PMID:10798391
- Sec6 (Secretory 6): involved in, NAS PMID:10798391
- Sec8 (Secretory 8): involved in, NAS PMID:10798391
- Snap24 (Synaptosomal-associated protein 24kDa): involved in, NAS PMID:10798391
- Snap25 (Synaptosomal-associated protein 25kDa): involved in, NAS PMID:10798391
- Snapin (SNAP associated protein): involved in, NAS PMID:10798391
- stac (staccato): involved in, NAS PMID:10798391
- Syb (Synaptobrevin): involved in, NAS PMID:10798391
- Syn (Synapsin): involved in, IEA
- Syt1 (Synaptotagmin 1): involved in, NAS PMID:10218158; IMP PMID:7971978; IMP PMID:8104705
- Syt4 (Synaptotagmin 4): involved in, NAS PMID:10798391
- Sytalpha (Synaptotagmin alpha): involved in, NAS PMID:10798391
- Syx16 (Syntaxin 16): involved in, NAS PMID:10798391
- Syx1A (Syntaxin 1A): involved in, NAS PMID:10798391; IMP PMID:7834751; IEA
- unc-13 (unc-13): involved in, ISS
- unc-13-4A (unc-13-4A): involved in, NAS PMID:10798391
- Vap33 (VAMP-associated protein 33kDa): involved in, NAS PMID:10798391
- veli (veli): involved in, IBA
- Vps45 (Vacuolar protein sorting 45): involved in, NAS PMID:10798391

Shown not to apply (1):
- cac : involved in, IMP PMID:25811491

Further genes annotated to more specific terms (22):
- Chc (Clathrin heavy chain)
- mfr (misfire)
- rogdi (rogdi)
- Scamp (scamp)
- Snap29 (Synaptosomal-associated protein 29kDa)
- Sytbeta (Synaptotagmin beta)
- Csp (Cysteine string protein)
- CDase (Ceramidase)
- Rim (Rab3 interacting molecule)
- Rph (Rabphilin)
- Hip14 (Huntingtin-interacting protein 14)
- Syngr (Synaptogyrin)
- Esyt2 (Extended synaptotagmin-like protein 2)
- DCAF12 (DDB1 and CUL4 associated factor 12)
- mth (methuselah)
- cpx (complexin)
- stmA (stambha A)
- Syt7 (Synaptotagmin 7)
- shi (shibire)
- DCTN1-p150 (Dynactin 1, p150 subunit)
- Fife (fife)
- Mctp (Multiple C2 domain and transmembrane region protein)

GO term: neurotransmitter secretion
The regulated release of neurotransmitter from the presynapse into the synaptic cleft via calcium-regulated exocytosis during synaptic transmission.
Identifier: GO:0007269
Synonyms: neurotransmitter release; neurotransmitter secretory pathway
Parent terms: is a neurotransmitter transport; is a establishment of localization in cell; is a signal release from synapse; part of chemical synaptic transmission
Child terms with annotated genes: synaptic vesicle exocytosis (39); gamma-aminobutyric acid secretion, neurotransmission (1); evoked neurotransmitter secretion (3)
